# myopathy, congenital, with respiratory insufficiency and bone fractures

Organism: Homo sapiens
Source: GenCC gene-disease validity submissions

Genes (1):
- FXR1 (FMR1 autosomal homolog 1): strong (autosomal recessive, Labcorp Genetics (formerly Invitae)) PMID:5247813 PMID:30770808

Identifier: MONDO:0032936
